# NDUFB8

Organism: Homo sapiens
Source: Enrichr library BioPlex 2017
Set type: proteins that physically interact with the named protein or belong to its complex
Resource: http://bioplex.hms.harvard.edu/

Genes (17):
- NDUFA8 (NADH:ubiquinone oxidoreductase subunit A8)
- ENPP6 (ectonucleotide pyrophosphatase/phosphodiesterase 6)
- FUT1 (fucosyltransferase 1 (H blood group))
- NDUFB11 (NADH:ubiquinone oxidoreductase subunit B11)
- PRRT2 (proline rich transmembrane protein 2)
- WBP1 (WW domain binding protein 1)
- YIPF3 (Yip1 domain family member 3)
- SPPL2B (signal peptide peptidase like 2B)
- ADGRE5 (adhesion G protein-coupled receptor E5)
- ECSIT (ECSIT signaling integrator)
- NDUFS6 (NADH:ubiquinone oxidoreductase subunit S6)
- GALNT6 (polypeptide N-acetylgalactosaminyltransferase 6)
- NDUFS3 (NADH:ubiquinone oxidoreductase core subunit S3)
- NDUFS7 (NADH:ubiquinone oxidoreductase core subunit S7)
- NDUFB5 (NADH:ubiquinone oxidoreductase subunit B5)
- TACR1 (tachykinin receptor 1)
- VAPB (VAMP associated protein B and C)
